G1/S-Specific Transcription
Homo sapiens, Harmonizome dataset Reactome Pathways 2024

Link: https://reactome.org/PathwayBrowser/#/R-HSA-69205
Set type: pathway
Association: protein-pathway associations from curated pathways
Measurement: association by literature curation

Genes (29):
- TFDP2 (transcription factor Dp-2)
- RBBP4 (RB binding protein 4, chromatin remodeling factor)
- LIN54 (lin-54 DREAM MuvB core complex component)
- ORC1 (origin recognition complex subunit 1)
- CDC25A (cell division cycle 25A)
- TYMS (thymidylate synthetase)
- POLA1 (DNA polymerase alpha 1, catalytic subunit)
- CDC6 (cell division cycle 6)
- E2F5 (E2F transcription factor 5)
- CDC45 (cell division cycle 45)
- CCNA1 (cyclin A1)
- RBL1 (RB transcriptional corepressor like 1)
- HDAC1 (histone deacetylase 1)
- CDT1 (chromatin licensing and DNA replication factor 1)
- LIN9 (lin-9 DREAM MuvB core complex component)
- DHFR (dihydrofolate reductase)
- TFDP1 (transcription factor Dp-1)
- FBXO5 (F-box protein 5)
- RBL2 (RB transcriptional corepressor like 2)
- E2F1 (E2F transcription factor 1)
- CDK1 (cyclin dependent kinase 1)
- TK1 (thymidine kinase 1)
- PCNA (proliferating cell nuclear antigen)
- LIN52 (lin-52 DREAM MuvB core complex component)
- E2F4 (E2F transcription factor 4)
- E2F6 (E2F transcription factor 6)
- LIN37 (lin-37 DREAM MuvB core complex component)
- CCNE1 (cyclin E1)
- RRM2 (ribonucleotide reductase regulatory subunit M2)
